Compound: tolazoline
Species: Homo sapiens
Database: DrugCentral

Targets (5):
- ADRA1A (adrenoceptor alpha 1A): antagonist; mechanism of action; pKi 5.5; gpcr
- ADRA2B (adrenoceptor alpha 2B): antagonist; mechanism of action; pKi 5.5; gpcr
- ADRA2C (adrenoceptor alpha 2C): antagonist; mechanism of action; pKi 5.43; gpcr
- TAAR1 (trace amine associated receptor 1): pKi 5.79; gpcr
- ADRA2A (adrenoceptor alpha 2A): antagonist; mechanism of action; pKi 6.64; gpcr
